GO term: clathrin-coated endocytic vesicle membrane
Species: Bos taurus
Database: Gene Ontology annotations
Description: The lipid bilayer surrounding a clathrin-coated endocytic vesicle.
Identifier: GO:0030669
Parent terms: is a clathrin-coated vesicle membrane; is a endocytic vesicle membrane; part of clathrin-coated endocytic vesicle
Child terms with annotated genes: clathrin coat of endocytic vesicle (8)
Aspect: cellular component
Evidence codes: IEA electronic annotation

Genes annotated directly (1):
- TYRP1 (tyrosinase related protein 1): located in, IEA

Further genes annotated to more specific terms (8):
- AP2S1 (adaptor related protein complex 2 subunit sigma 1)
- AP2A2 (adaptor related protein complex 2 subunit alpha 2)
- SLC18A3 (solute carrier family 18 member A3)
- AP2B1 (adaptor related protein complex 2 subunit beta 1)
- TBC1D5 (TBC1 domain family member 5)
- STON1 (stonin 1)
- EPS15 (epidermal growth factor receptor pathway substrate 15)
- AP2M1 (adaptor related protein complex 2 subunit mu 1)
